Organism: Macaca mulatta
Source: Gene Ontology annotations
Aspect: biological process
Evidence codes: IBA biological aspect of ancestor; IEA electronic annotation; ISS sequence or structural similarity

Genes annotated directly (3):
- CD177 (CD177 molecule): involved in, IBA
- PLAU (plasminogen activator, urokinase): involved in, IEA
- TIMP1 (TIMP metallopeptidase inhibitor 1): involved in, IEA; ISS

Further genes annotated to more specific terms (10):
- A0A5F8A6Q5
- CD63 (CD63 molecule)
- EMP2 (epithelial membrane protein 2)
- FLNA (filamin A)
- LIMS1 (LIM zinc finger domain containing 1)
- LIMS2 (LIM zinc finger domain containing 2)
- LOXL3 (lysyl oxidase like 3)
- PHACTR4 (phosphatase and actin regulator 4)
- SERPINE1 (serpin family E member 1)
- VTN (vitronectin)

GO term: regulation of integrin-mediated signaling pathway
Any process that modulates the frequency, rate or extent of integrin-mediated signaling pathway.
Identifier: GO:2001044
Synonyms: regulation of integrin-mediated signalling pathway
Parent terms: is a regulation of signal transduction
Regulates: regulates integrin-mediated signaling pathway
Child terms with annotated genes: negative regulation of integrin-mediated signaling pathway (2); positive regulation of integrin-mediated signaling pathway (8)
